Disease: Peripheral Neuropathy, Myopathy, Hoarseness, and Hearing Loss
Species: Rattus norvegicus
Database: Rat Genome Database disease ontology annotations
Identifier: DOID:9002779
Synonyms: PERIPHERAL NEUROPATHY-MYOPATHY-HOARSENESS-HEARING LOSS SYNDROME; PNMHH
Parent terms: is a muscular disease; is a peripheral nervous system disease; is a Hearing Loss; is a Hoarseness
Evidence codes: ISO sequence orthology

Genes annotated directly (1):
- Myh14 (myosin heavy chain 14): ISO from OMIM; ISO from ClinVar PMID:15015131
